microRNA set: Atherosclerosis
Species: Homo sapiens
Database: miEAA, HMDD precursor

microRNAs (93):
hsa-let-7b, hsa-let-7c, hsa-let-7e, hsa-let-7g, hsa-mir-100, hsa-mir-106b, hsa-mir-107, hsa-mir-10a, hsa-mir-10b, hsa-mir-122, hsa-mir-125a, hsa-mir-126, hsa-mir-1264, hsa-mir-127, hsa-mir-132, hsa-mir-133a-1, hsa-mir-133a-2, hsa-mir-133b, hsa-mir-134, hsa-mir-135b, hsa-mir-136, hsa-mir-142, hsa-mir-143, hsa-mir-144, hsa-mir-145,
hsa-mir-146a, hsa-mir-146b, hsa-mir-150, hsa-mir-152, hsa-mir-155, hsa-mir-17, hsa-mir-181a-2, hsa-mir-182, hsa-mir-185, hsa-mir-18a, hsa-mir-1908, hsa-mir-19a, hsa-mir-19b-1, hsa-mir-205, hsa-mir-206, hsa-mir-20a, hsa-mir-21, hsa-mir-210, hsa-mir-216a, hsa-mir-22, hsa-mir-221, hsa-mir-222, hsa-mir-223, hsa-mir-23a, hsa-mir-23b,
hsa-mir-26b, hsa-mir-27b, hsa-mir-296, hsa-mir-29a, hsa-mir-29b-1, hsa-mir-29b-2, hsa-mir-29c, hsa-mir-302a, hsa-mir-30a, hsa-mir-30b, hsa-mir-30e, hsa-mir-31, hsa-mir-320a, hsa-mir-328, hsa-mir-33a, hsa-mir-33b, hsa-mir-342, hsa-mir-34a, hsa-mir-370, hsa-mir-378a, hsa-mir-382, hsa-mir-410, hsa-mir-422a, hsa-mir-431, hsa-mir-432,
hsa-mir-433, hsa-mir-490, hsa-mir-494, hsa-mir-495, hsa-mir-497, hsa-mir-499a, hsa-mir-503, hsa-mir-548p, hsa-mir-575, hsa-mir-590, hsa-mir-638, hsa-mir-663a, hsa-mir-7-2, hsa-mir-758, hsa-mir-92a-1, hsa-mir-98, hsa-mir-99a, hsa-mir-99b
